# Uterine Fibroids

Organism: Homo sapiens
Source: DisGeNET, curated associations
Class: Neoplastic Process

Associated genes (7):
- TSC2 (TSC complex subunit 2): score 0.55; CTD; 1 papers
- HMGA2 (high mobility group AT-hook 2): score 0.50; CTD; 0 papers
- ESR1 (estrogen receptor 1): score 0.40; CTD; 1 papers
- SMAD3 (SMAD family member 3): score 0.33; CTD; 1 papers
- SFRP1 (secreted frizzled related protein 1): score 0.32; CTD; 1 papers
- WNT5B (Wnt family member 5B): score 0.31; CTD; 1 papers
- INHBA (inhibin subunit beta A): score 0.30; CTD; 1 papers

UMLS: C0042133
